Organism: Caenorhabditis elegans
Source: WormEnrichr library GO Molecular Function GeneRIF Predicted zscore
Set type: genes predicted for the term from their co-expression with genes already linked to it

Genes (200):
aat-5, abts-3, aex-3, aexr-3, amt-3, arcp-1, atln-2, avr-14, bug-1, C03H5.6, C26D10.6, cab-1, cah-6, cal-4, camt-1, ccb-1, cdka-1, ceh-18, cest-19, cfi-1, cha-1, ckr-2, cla-1, clh-2, clip-1,
cpna-5, daf-5, dgk-1, dgk-3, dgk-5, DH11.5, dkf-2, dlk-1, dmsr-1, dmsr-8, dop-2, dop-5, dyc-1, dyn-1, eat-4, egl-10, egl-19, egl-2, egl-21, egl-8, exp-2, F10E7.9, F19C6.3, F21D12.3, F28E10.1,
F32B5.7, F54G2.1, feh-1, fmil-1, frm-3, frm-8, gar-1, gar-2, gbb-1, gbb-2, gfrl-1, glb-25, glc-3, gpa-3, gpa-7, gpcp-1, grk-2, H01G02.3, H10E21.5, hda-4, hif-1, ida-1, ilcr-1, inx-1, jip-1,
jnk-1, jph-1, K05F1.6, kcc-2, kcnl-1, kin-1, kin-2, klp-4, klu-1, kvs-3, lec-3, lev-10, lfi-1, lgc-39, lgc-50, lgc-56, lim-9, lin-14, M03C11.1, madd-4, marc-5, mca-3, mec-1, mef-2, mfsd-6,
mgl-2, mgl-3, mig-39, mpz-1, nca-2, ncs-2, ncx-4, nep-11, nep-21, nep-26, nhr-1, nhr-88, nlg-1, nlp-14, nlp-8, npr-2, nrsn-1, nrx-1, nssp-70, olrn-1, pde-1, pde-3, pde-4, pdfr-1, pef-1,
pghm-1, pitp-1, pkc-1, plc-1, pll-1, prhg-1, ptl-1, ptp-3, qui-1, rab-3, rbf-1, rgs-6, rhgf-1, rimb-1, rpy-1, sad-1, saeg-1, seb-3, shl-1, sipa-1, slo-1, slo-2, snt-1, snt-4, sul-2,
syd-1, T12A7.2, T13H5.1, T28D6.4, T28D6.5, tag-180, tax-6, tba-5, tbc-16, tbc-8, tmc-1, tom-1, tpa-1, trk-1, trp-1, trp-2, twk-2, tyra-3, ubc-17, unc-1, unc-10, unc-103, unc-104, unc-13, unc-14,
unc-16, unc-17, unc-18, unc-2, unc-31, unc-36, unc-41, unc-43, unc-49, unc-53, unc-58, unc-64, unc-7, unc-73, unc-77, unc-79, unc-80, unc-9, VM106R.1, W05H12.1, xbx-5, Y54G2A.26, ZC581.9, zfh-2, ZK265.7

Gene list: protein transporter activity (GO:0008565)
